Curated Gene Ontology annotations of one organism
Evidence codes: IPI physical interaction; ISS sequence or structural similarity

host cell cytoplasm (cellular component, GO:0030430)
- E4 (Protein E4): located in, ISS

host cell nucleus (cellular component, GO:0042025)
- E4: located in, ISS
- P0DOW9 (Protein E8^E2C): located in, ISS

protein binding (molecular function, GO:0005515)
- E6 (Protein E6): enables, IPI with UniProtKB:Q12959 PMID:24550280; enables, IPI with UniProtKB:Q14160 PMID:24550280; enables, IPI with UniProtKB:O14907 PMID:36115835

Organism: human papillomavirus 35
